Organism: Homo sapiens
Source: DSigDB
Evidence: text mining of abstracts

Genes named with it (21):
- ABCA1 (ATP binding cassette subfamily A member 1): PMID 24308268, 24479982, 24201377, 19947945, 24722904, 23370854
- AIS1: PMID 20146147, 23169126, 24050794, 24854313, 24553544, 23169124
- ATM (ATM serine/threonine kinase): PMID 23137091, 24884476, 22056197, 21512892, 23169138, 23507433
- BCL2 (BCL2 apoptosis regulator): PMID 20197610, 23895116, 21614182, 24804620, 21420464, 23907464
- CDH2 (cadherin 2): PMID 20550888, 21224074, 21894439, 24522194, 24522194, 22615994
- CDT1 (chromatin licensing and DNA replication factor 1): PMID 23013417, 22584255, 22584255, 24464585, 24464585, 24464585
- CFB (complement factor B): PMID 24441213, 24980649, 24700722, 20707087, 25035491, 23701110
- CYREN (cell cycle regulator of NHEJ): PMID 24398565, 21697384, 24557007, 23188798, 21283937, 24051357
- DDT (D-dopachrome tautomerase): PMID 24251554, 23819281, 20156519, 24184045, 22698666, 24881411
- HOXD13 (homeobox D13): PMID 22595764, 21133428, 20199797, 23518385, 23906852
- HPD (4-hydroxyphenylpyruvate dioxygenase): PMID 23169138, 20944239, 24073767, 23457790, 23812276
- HSD11B1 (hydroxysteroid 11-beta dehydrogenase 1): PMID 22773698, 21570882, 23041415, 22063273, 24038317, 24201377
- INS (insulin): PMID 20167169, 20214864, 24802125, 23558203, 23675990, 24613802
- KRT6B (keratin 6B): PMID 22828233, 21488699, 23644565, 23178892, 22428683, 23201820
- PLXNA3 (plexin A3): PMID 21183537, 24372502, 23091786, 23254545, 20520591, 20526527
- POTEF (POTE ankyrin domain family member F): PMID 22126853, 20409462, 23444125, 24835458, 21465658, 24522194
- PPP1R3A (protein phosphatase 1 regulatory subunit 3A): PMID 24716163, 24856763, 20441170, 24235860, 24243611, 24235858
- PRB2 (proline rich protein BstNI subfamily 2): PMID 23774035, 24117771, 22020506, 22717707, 24235860, 23812276
- RB1 (RB transcriptional corepressor 1): PMID 23993604, 22428991, 24031746, 24716163, 24117771, 22083988
- RHAG (Rh associated glycoprotein): PMID 24558310, 23717083, 22020506, 24666107, 23812276, 23675990
- TSC1 (TSC complex subunit 1): PMID 24426757, 20550888, 21517269, 21894439, 24100442

Compound: Chloordaan
